Organism: Canis lupus familiaris
Source: Gene Ontology annotations
Aspect: biological process
Evidence codes: IEA electronic annotation

Genes annotated directly: involved in, IEA (4):
ITGA11, JAK2, ITGA2, OSCAR

Further genes annotated to more specific terms (5):
- COL4A2 (collagen type IV alpha 2 chain)
- DDR1 (discoidin domain receptor tyrosine kinase 1)
- DDR2 (discoidin domain receptor tyrosine kinase 2)
- GP6 (glycoprotein VI platelet)
- UBASH3B (ubiquitin associated and SH3 domain containing B)

GO term: collagen-activated signaling pathway
The series of molecular signals initiated by collagen binding to a cell surface receptor, and ending with the regulation of a downstream cellular process, e.g. transcription.
Identifier: GO:0038065
Synonyms: collagen-activated signalling pathway
Parent terms: is a cell surface receptor signaling pathway
Child terms with annotated genes: collagen-activated tyrosine kinase receptor signaling pathway (5)
